ZNF676 (zinc finger protein 676)
Homo sapiens, DoRothEA, low-confidence levels D and E

Confidence scale: A (highest, curated) to E (lowest, predicted from motifs or co-expression)

Confidence E, positive mode of regulation (17):
- CIBAR1 (CBY1 interacting BAR domain containing 1)
- ESRRG (estrogen related receptor gamma)
- GATA5 (GATA binding protein 5)
- GPR26 (G protein-coupled receptor 26)
- HECTD2 (HECT domain E3 ubiquitin protein ligase 2)
- HSPA12A (heat shock protein family A (Hsp70) member 12A)
- KIF7 (kinesin family member 7)
- NFATC4 (nuclear factor of activated T cells 4)
- NOVA1 (NOVA alternative splicing regulator 1)
- PCDHB15 (protocadherin beta 15)
- PLAT (plasminogen activator, tissue type)
- TRO (trophinin)
- ZDHHC15 (zDHHC palmitoyltransferase 15)
- ZNF117 (zinc finger protein 117)
- ZNF208 (zinc finger protein 208)
- ZNF257 (zinc finger protein 257)
- ZNF385B (zinc finger protein 385B)
